microRNA set: T cell antigen processing and presentation (GO:0002457)
Species: Rattus norvegicus
Database: miEAA, GO Annotations indirect mature

microRNAs (1):
rno-miR-221-5p
